calcium ion import across plasma membrane
Drosophila melanogaster, Gene Ontology annotations

The directed movement of calcium ions from outside of a cell, across the plasma membrane and into the cytosol.

Identifier: GO:0098703
Synonyms: calcium ion import into cell; calcium ion uptake into cell
Parent terms: is a calcium ion import; is a calcium ion transmembrane import into cytosol; is a inorganic cation import across plasma membrane; is a calcium ion import into cytosol
Aspect: biological process
Evidence codes: IBA biological aspect of ancestor; IMP mutant phenotype

Genes annotated directly (1):
- KaiR1D (Kainate-type ionotropic glutamate receptor subunit 1D): involved in, IMP PMID:28658618

Genes annotated directly: involved in, IBA (4):
- cac (cacophony)
- Ca-alpha1D (Ca[2+]-channel protein alpha[[1]] subunit D)
- nan (nanchung)
- iav (inactive)
